# positive regulation of cholesterol efflux (GO:0010875)

Organism: Homo sapiens
Source: miEAA, GO Annotations mature

microRNAs (1):
- hsa-miR-206
